# ZNF326 (zinc finger protein 326)

Organism: Homo sapiens
Source: ChEA3 tissue library, cervix
Content: genes co-expressed with the factor in samples of this tissue

Co-expressed genes (300):
TRMT13, TIA1, SRSF11, USP33, PRP4K, PTAR1, RNPC3, RBM25, NKTR, CCAR1, ZRANB2, MYSM1, PNISR, NDUFAF7, ZGRF1, ZNF207, NUFIP2, ZC3H11A, PRPF39, MPHOSPH9, LUC7L3, NR2C1, CLHC1, ZNF121, MTX3,
PAXBP1, HNRNPDL, THOC1, CCDC54, GK5, PTCD3, CEP290, MTF2, POTEF, PANK3, ZNF451, FRA10AC1, DMXL1, NAA16, MAT2A, TEX15, KITLG, PDE7A, RP11-474D14.2, FASTKD1, TUBE1, TTC14, UBN2, SLC5A3, FUBP1,
PRKD3, SLC60A2, PTPN4, YTHDC2, MFSD8, HNRNPH1, ATAD5, BRWD1, SAGE1, SASS6, PHIP, ATP5F1AP10, MTERF2, DGKE, ZNF37A, FAM76B, USP45, ZMYM2, SENP6, SLC25A36, FBXO43, RBM26, ADAT2, PRPF40A, DENND11,
FLVCR1, ZNF680, GOLGA4, FBXO9, MTRF1, RP11-266L9.3, POLG2, ZZZ3, ZNF587, AC006130.4, HACE1, PRKAA2, DNM1L, SYDE2, RABGGTB, FBXO22, CREBZF, ANKRD10, TLCD4-RWDD3, MRPL42, RBM12B, TRAF5, ETNK1, RBM6, IGHVIII-44,
MALT1, U2SURP, ZDHHC23, SENP5, PKN2, CSPP1, DCAF4L2, ZNF449, ZFC3H1, SCO1, ZNF678, DDX17, ANKRD26, ZBED5, GTF2H2, TUT4, ANAPC4, ZNF621, CMTR2, TASOR, RLIM, VCPIP1, RBAK, DCUN1D4, TMEM170B,
SHPRH, FZD3, SLC4A7, PNN, SLC25A27, S100PBP, FNBP4, TCERG1, NEMF, ZNF714, N4BP2L2, MRE11, THOC2, WASHC4, REV1, TAF1D, RP3-408N23.4, RPL31P50, RANBP2, PDE4D, FHIP2A, NHLRC2, CCP110, AC013267.1, RP11-631M21.7,
FSD1L, PRPF38B, ZFP62, WDR11, ARHGAP21, KHDC4, TPR, RP11-536L3.4, CAPN7, MTBP, CEPT1, ZBTB37, TTC21B, EEF1AKMT2, SETD6, SCML1, SUCLA2P3, RBMXL1, FAR1, SRSF2, SCAI, ALG9, RP11-568G11.4, ARGLU1, HAUS3,
ZNF266, EPM2AIP1, ASB14, RIMBP3C, CEP95, SLF1, MKLN1, EXOSC8, CDCA7, CHML, XPO4, ROCK2, GXYLT1, SEC22C, ODF2L, PTGR2, DCP2, ZNF33A, XRCC2, OTUD3, PIGF, RAVER2, GOLGB1, SACM1L, NANOGP6,
ACAD11, FAM185A, SAMD8, CPSF6, EFCAB7, ZYG11A, CCDC66, CRBN, PLK2, FAM227A, SLITRK5, SNAP25, METTL8, CEP295, ALG10B, AKAP9, DDX5, LUC7L, FGFR1OP2, RCOR3, CYP2R1, MBTD1, ZFX, SUZ12, TM2D1,
TEX56P, GFOD1, REV3L, SETD2, TARBP1, MON2, KLHL31, CACUL1, ZNF594, ZNF639, RGPD8, ZNF248, ATM, ZMYM6, RP11-619A10.1, CENPF, ZNF749, CHD1, LRP6, RANBP3L, ZNF572, CHD9, AHSA2P, ANGEL2, POLI,
UTP6, POGLUT1, TOR1AIP2, EML4, GGTA2P, ALPK2, LRRC58, RANBP6, PURA, SLC35A3, SFMBT1, ZNF831, SLC11A2, RP11-562I5.1, ZNF107, UBE2G2, AP000866.1, SLC35F5, KCTD9P1, EZH2, SKIC3, IFT80, ZNF644, BDP1, RO60,
USP34, AC000081.2, SHOX2, CCNT2, TASOR2, TDRD3, ACKR4, KIAA1586, FRG1FP, PRR14L, ZBTB26, RP11-192M23.1, RP11-777F6.3, GTF2H2C_2, FRG1GP, RP13-492C18.2, PURB, EWSR1, GEN1, NHLRC3, CCDC144BP, SEC61A2, SNX13, DZIP3, RP11-384B12.2
